GO term: SMAD binding
Species: Macaca mulatta
Database: Gene Ontology annotations
Description: Binding to a SMAD signaling protein.
Identifier: GO:0046332
Parent terms: is a protein binding
Child terms with annotated genes: co-SMAD binding (9); I-SMAD binding (16); R-SMAD binding (22)
Aspect: molecular function
Evidence codes: IBA biological aspect of ancestor; IEA electronic annotation; ISS sequence or structural similarity

Genes annotated directly (4):
- MAGI2 (membrane associated guanylate kinase, WW and PDZ domain containing 2): enables, ISS
- RNF111 (ring finger protein 111): enables, IBA
- SKIL (SKI like proto-oncogene): enables, IEA; IBA
- SMURF1 (SMAD specific E3 ubiquitin protein ligase 1): enables, IBA

Genes annotated directly: enables, IEA (32):
A0A1D5Q2R6, ACVR1B, AXIN1, BMPR1A, BMPR1B, CITED2, COL1A2, CREB3L1, CTNNB1, DAB2, DDX5, DROSHA, EID2, FERMT2, FOXH1, IPO7, MEF2A, PML, PURB, RANBP3L, SMAD2, SNW1, TCF12, TGFBR2, TGFBR3,
TGFBRAP1, TOB1, USP15, YY1, ZBTB7A, ZC3H3, ZMIZ1

Genes annotated directly: enables, IBA; IEA (8):
- ACVRL1 (activin A receptor like type 1)
- ACVR1 (activin A receptor type 1)
- SMURF2 (SMAD specific E3 ubiquitin protein ligase 2)
- SKOR1 (SKI family transcriptional corepressor 1)
- HIPK2 (homeodomain interacting protein kinase 2)
- TGFBR1 (transforming growth factor beta receptor 1)
- SKI (SKI proto-oncogene)
- SKOR2 (SKI family transcriptional corepressor 2)

Further genes annotated to more specific terms (24):
ANKRD1 AXIN2 FKBP1A FOS GATA4 JUN LDLRAD4 MEN1 MYOCD PAX6 PMEPA1 PPM1A RANBP3 RGCC SMAD1 SMAD3 SMAD4 SMAD5 SMAD6 SMAD7 SMAD9 TGFB1I1 TRIM33 USP9X
